Transcription factor: OTX2 (orthodenticle homeobox 2)
Species: Homo sapiens
Database: ChEA3 tissue library, retina
Content: genes co-expressed with the factor in samples of this tissue

Co-expressed genes (300):
NEUROD4, FABP7, CCNG2, TRIM9, CLK4, LGALS9DP, RIMBP2, COMMD3, SRRM4, LHX4, UBXN4, TLE3, SYTL4, MMD2, MTMR10, RHBDL3, RBM6, DCTN4, MARCHF8, MPPED2, GSE1, EPHA8, SRSF5, RP11-143N13.3, LEMD1,
ZBTB18, SLC6A17, BTG1, MEIS2, PPP1R21, UNCX, CMTR1, ZNF488, CHRNB4, NEUROD1, CCDC60, EPC1, KCNK3, CXXC4, PUM2, RASGEF1B, ZNF3, ABCA17P, H3-3B, DCAF8, LGI4, EML4, SEMA5B, IGDCC4, SOX14,
DDX17, GRAMD1C, GLCCI1, NYNRIN, MAB21L1, ZBED5, PCBP4, TMEM260, RP11-143N13.4, BTBD8, NSG2, IGSF9, TFAMP1, GPM6A, PRICKLE2, SF3B1, SLC25A27, TFAP2E, PTPRZ1, CFL1P8, KLHDC2, ZSCAN26, DNALI1, YTHDC1, NOL4,
RCOR3, PRDM1, KDM3A, STON1, TRMT13, SOX4, CLK1, INHBB, CELF6, ZNF140, MTERF2, TRIM67, PIK3R1, AASDH, WSCD1, PAG1, HEYL, RBM5, RP11-106M3.2, GRIK3, MSL2, EFCAB7, FOXO6, ZBTB26, PAN2,
ZNF502, B3GLCT, SECISBP2, CRYBG3, PHC1, LYSMD1, GAS1, MRLN, CRABP2, ZSCAN2, ZNF253, KMT5B, ARHGEF7, DET1, RCBTB1, SYT6, TOX3, ZNF189, AMER2, PLD4, CTB-52I2.3, CCDC181, SPG11, PLP1, AIF1L,
GRIK2, PLEKHA7, NXF1, KLHDC8A, EML1, RPL7, SMIM20, MYO15B, NCAM1, NCKAP5, SUPT7L, SETDB1, METTL3, CADPS, ATF7IP, ZNF491, MTERF4, LRRTM2, ZNF687, TMX1, ZKSCAN7, BCLAF1, FAM161A, WDR19, RASA4,
TMEM132B, AGAP4, DNMT3A, WDR35, GATB, SLC22A23, GALNT13, IQCB1, ING3, FAN1, LRP8, GTF2IRD2B, RSPO2, RALGPS2, KIF21B, JMY, MSI1, PNISR, RPS3A, ZNF589, ING4, EXD2, NKD1, CTDSPL2, IP6K2,
C11orf87, RHOT1, VXN, PRPF39, SEMA6D, ATP8A1, HMG20A, RBM4B, MOB3B, BACH2, PRP4K, NIPAL2, ZNF781, KIZ, SATB1, RP11-203F10.1, ZNF300, NR2C1, CADM3, KDR, SCN3B, ASCL1, ZNF397, CYP4F25P, SLC6A3,
RSRC2, RSL24D1P1, EPC2, ATG2B, KCTD6, ZNF879, RBM25, ARK2C, PPP4R3A, ABCD4, KMT2E, TCF12, DACH1, TRIB2, MKS1, RXRG, FAM184B, ZNF532, LTK, TIA1, HNRNPK, C9orf72, RPL12P30, TFAP2B, PPM1D,
KDM5B, RBM8A, UBXN7, ZFP37, EEF2K, ZNF211, YAE1, AL022345.10, NREP, ZMAT1, PLPP5, MIOS, ZNF318, CRACD, KATNIP, NISCH, SCYL3, BHLHE22, PAPOLG, DDHD2, UHRF2, RP11-513O17.1, BMAL1, EFNB2, ABCC6P1,
SLC6A15, NPRL2, MLLT10, CXCL13, TADA1, WASH5P, ZBTB5, FAM184A, LUC7L3, SLC40A1, ZNF671, GTF2I, RPL22, SLAIN1, C2CD5, NINL, EIF4A2, NEUROG1, ZFP62, ZNF84, CSRNP3, EMSY, CCDC174, CNOT6, MBTD1,
GAPDHP37, VSX2, RP4-669P10.19, USP21, TTC8, PDIK1L, MATR3, ZNF22, NPIPP1, CCNT2, RMND5A, ANGPTL1, NES, CELF2, ZNF606, RP11-174C7.1, STRADB, TCF4, GPATCH2L, PAPOLA, SUPT20H, SORCS1, WDR33, ARL5C, AKAP7
